# response to muramyl dipeptide (GO:0032495)

Organism: Mus musculus
Source: miEAA, GO Annotations indirect mature

microRNAs (39):
mmu-miR-106b-5p mmu-miR-124-3p mmu-miR-136-5p mmu-miR-139-5p mmu-miR-141-3p mmu-miR-146a-3p mmu-miR-146a-5p mmu-miR-146b-5p mmu-miR-16-5p mmu-miR-17-5p mmu-miR-181a-5p mmu-miR-188-3p mmu-miR-199b-3p mmu-miR-200b-3p mmu-miR-200c-3p mmu-miR-20a-5p mmu-miR-23a-3p mmu-miR-24-3p mmu-miR-291b-3p mmu-miR-297b-3p mmu-miR-29b-3p mmu-miR-3057-3p mmu-miR-324-3p mmu-miR-34a-3p mmu-miR-34a-5p
mmu-miR-34b-5p mmu-miR-34c-5p mmu-miR-380-3p mmu-miR-466a-3p mmu-miR-466d-3p mmu-miR-466e-3p mmu-miR-466l-3p mmu-miR-466n-3p mmu-miR-467g mmu-miR-541-5p mmu-miR-669f-3p mmu-miR-669m-3p mmu-miR-873a-5p mmu-miR-9-5p
